Organism: Nakaseomyces glabratus CBS 138
Source: Gene Ontology annotations
Aspect: biological process
Evidence codes: IEA electronic annotation

Genes annotated directly (1):
- CAGL0E05720g: acts upstream of or within, IEA

GO term: positive regulation of mitotic sister chromatid arm separation
Any process that activates or increases the frequency, rate or extent of mitotic sister chromatid arm separation.
Identifier: GO:1905824
Synonyms: up regulation of mitotic sister chromatid arm separation; up-regulation of mitotic sister chromatid arm separation; upregulation of mitotic sister chromatid arm separation
Parent terms: is a positive regulation of mitotic sister chromatid separation; is a regulation of mitotic sister chromatid arm separation
Regulates: positively regulates mitotic sister chromatid arm separation
